TMEM135 (Homo sapiens): relations recorded in MSigDB transcription factor motif sets

TMEM135 has its expression controlled by ESRRA; MEIS1; PITX2; RXRB; SP1; ZBTB14.